HOXD4 human tf ARCHS4 coexpression
Homo sapiens, Enrichr library ARCHS4 TFs Coexp

Set type: genes whose expression correlates most with the named gene across public RNA-seq samples
Resource: http://amp.pharm.mssm.edu/archs4

Genes (299):
MINAR1, TMCO2, SYT2, FBXL21P, RP11-225N10.3, KHSRP, NFATC4, NRP1, MYO1C, ATN1, CBX8, NPHS2, RP11-244K5.6, RP11-798K23.3, TMEM171, NUP98, NPIPB7, HOXD8, CAVIN1, LTBP4, CST4, CAPZA3, FOSL1, LRRC37A9P, FAM86FP,
RP11-98J23.1, NR2F1, NT5E, TMTC2, LGALS1, CCDC54, SPANXB1, GTSF1L, RBFOX2, MCM3AP, CAPRIN1, IFI27L1, CTD-2008P7.6, COL3A1, APCDD1L, PLP2, H1-0, HDLBP, PTMS, SPATA31A6, KANK4, CST1, SH3BP4, AKAP3, CYS1,
SPATA31D4, HOXB8, SIX1, AXDND1, PRSS23, INCENP, PRKD3, TTLL8, FKBP10, CFAP99, NET1, KAZALD1, COL5A2, ARHGEF17, INPPL1, S100A16, LAMC1, COL14A1, LMNB2, PDLIM4, WIZ, RFX4, NR2F2, HOXB9, CFAP144P1,
PCDHGB1, SLC12A1, TSPAN9, SENP3, DSPP, HOXD10, TRMT5, ADAMTSL1, MEOX2, DZIP1, RASGEF1A, SPATA31D1, SPPL2C, POGLUT3, COL13A1, HSPA12A, HOXC8, HOXB6, MS4A14, DGKA, RHOC, GANAB, SPRY4, TMEM109, SPANXC,
OSBPL2, RNASEH1P2, ABL1, CST2, EHD2, HOXC9, CLEC3A, ACIN1, ALX4, PRRC2A, HOXD13, ADGRA2, DKK2, RP11-1109M24.13, MTND5P26, BMP4, CAVIN3, PNMA5, KDM5C, CUBNP3, AGTR2, CDH24, SCN4B, FAT4, FATE1,
HOXC6, CEP55, HOXA3, LBX1, ZNF664, AQP2, SPATA31D5P, ANKRD52, PRM1, ZBTB12, DOCK1, NOC2LP2, ZNF768, POU4F2, NHERF2, GPAT2, ARHGEF28, RP11-235D19.4, HOXB3, PLEK2, RP11-384K6.6, MAST2, CYP11B1, SPATA12, AC018892.9,
SELENON, ANKRD26P1, TRHR, AGTR1, AKNAD1, MBD3, HSFY1P1, MROH2B, C1orf94, PKDCC, CRTAP, HOXC13, KBTBD13, NID1, ANTXRL, HMGA1, LMNA, PLAC1, RP11-1379J22.7, FOXC1, RP11-12A20.6, LAMB2, PDLIM7, RP11-526D8.7, TRIO,
TGFB2, CUL7, HNRNPABP1, CSNK1E, ADAMTS17, CDC50B, NSUN4, ZNF703, YAP1, UGT1A5, SLC35G6, BAG6, GTF2H4, DCDC2C, PTK7, RCN1, TXNDC2, MEOX1, FKBP1A, OR52H2P, CUBN, RP11-667M19.9, HNRNPUL1, ANXA1, SYMPK,
OR2H1, AC027612.4, CTAGE1, EPHA5, HOXC10, KRT18P23, PKHD1, POTED, HOXC4, RP11-432M8.5, PIP5K1A, MAZ, CTA-246H3.8, ADAMTS15, SPATA31F2P, GPX7, HOXD3, HOXD9, ZSCAN20, ENPP6, RNASE11, ADGRA3, KRT8P24, CACNA1G, FAM90A11,
OR7E22P, SEPTIN4, TRPC7, TLE1, EVC, MPRIP, FAAP20, OSR1, VDAC1P10, RP11-632K20.6, RP1-97D16.1, CDH16, SLC34A1, SSMEM1, HOXD11, SOSTDC1, LAMB1, TMEM31, RP5-860F19.8, PTOV1, LGALS3BP, TBC1D3P5, FAM180B, PRDM6, AMOTL1,
ILF3, CCDC116, XAGE1A, KIRREL1, GABRE, MEA1, HOXB5, NPHS1, KRT16P2, SERPINH1, UBA1, KIF2B, RP11-527L4.9, PSG10P, EMILIN3, PRRC2B, RNF148, MARCHF3, PRM2, PAX2, RP6-24A23.6, KCNA6, VIM, TPPP2, WIF1,
LRRC74A, IRS4, LRRC37A11P, FOXI2, XAGE1B, FAN1, SRPX, U51561.1, GATA4, EEF2, TBX2, TRIM42, SPATA31A3, HOXC5, KCNJ1, EDNRA, TAC4, FZD1, KRT17P8, TRPC5OS, RP11-823P9.3, CDK16, PHLDA2, HOXD1
